Aland Island eye disease
Homo sapiens, Rat Genome Database disease ontology annotations

An eye disease characterized by fundus hypopigmentation, decreased visual acuity, nystagmus, astigmatism, myopia and defective darkness adaptation and has material basis in mutation in the CACNA1F gene.

Identifier: DOID:0050630
Synonyms: AIED; Forsius-Eriksson syndrome; Forsius-Eriksson type ocular albinism; ocular albinism, type II
Parent terms: is a X-linked recessive disease; is a retinal disease; is a Albinism
Evidence codes: EXP inferred from experiment; IAGP association of genotype and phenotype

Genes annotated directly (1):
- CACNA1F (calcium voltage-gated channel subunit alpha1 F): EXP from CTD; IAGP from ClinVar; IAGP from OMIM; 5 more
